amino sugar biosynthetic process (GO:0046349)
Caenorhabditis elegans, WormEnrichr library Coexpression Predicted GO Biological Process 2018

Set type: genes predicted for the term from their co-expression with genes already linked to it

Genes (131):
- acl-9 (Phospholipid/glycerol acyltransferase domain-containing protein)
- act-2 (Actin-2)
- air-1 (Aurora kinase)
- aos-1 (SUMO-activating enzyme subunit aos-1)
- bath-41 (BTB and MATH domain-containing protein 41)
- bath-42 (BTB and MATH domain-containing protein 42)
- blos-1 (Biogenesis of lysosome-related organelles complex 1 subunit 1)
- blos-4 (Biogenesis of lysosome-related organelles complex 1 subunit 4)
- C04B4.2 (EF-hand domain-containing protein)
- C34D4.4 (putative Golgi apparatus membrane protein-like protein C34D4.4)
- ccnk-1 (Cyclin-like domain-containing protein)
- ccz-1 (Vacuolar fusion protein CCZ1 homolog)
- cdc-25.1 (M-phase inducer phosphatase cdc-25.1)
- cdk-1 (Cyclin-dependent kinase 1)
- cdk-4 (Cyclin-dependent kinase 4 homolog)
- ced-4 (Cell death protein 4)
- cfim-1 (Cleavage and polyadenylation specificity factor subunit 5)
- chk-1 (Serine/threonine-protein kinase chk-1)
- cic-1 (Cyclin-C)
- cks-1 (Cyclin-dependent kinases regulatory subunit)
- cpna-3 (VWFA domain-containing protein)
- cpsf-4 (Cleavage and polyadenylation specificity factor subunit 4)
- cutc-1 (Copper homeostasis protein cutC homolog)
- cyb-1 (G2/mitotic-specific cyclin-B1)
- cyb-2.1 (G2/mitotic-specific cyclin-B)
- cyb-2.2 (Cyclin N-terminal domain-containing protein)
- cyb-3 (G2/mitotic-specific cyclin-B3)
- daf-18 (Phosphatidylinositol 3,4,5-trisphosphate 3-phosphatase and dual-specificity protein phosphatase daf-18)
- dhfr-1 (Putative dihydrofolate reductase)
- dsbn-1 (Dysbindin protein homolog)
- dscc-1 (Sister chromatid cohesion protein DCC1)
- dvc-1 (DNA-dependent metalloprotease dvc-1)
- E02H4.6 (non-specific serine/threonine protein kinase)
- ensa-1 (mRNA stability protein)
- F52B5.2 (Protein kinase domain-containing protein)
- fath-1 (Fatty acid 2-hydroxylase)
- fem-3 (Sex-determination protein fem-3)
- fsn-1 (F-box/SPRY domain-containing protein 1)
- gfl-1 (YEATS domain-containing protein)
- gld-3 (Defective in germ line development protein 3)
- gpd-1 (Glyceraldehyde-3-phosphate dehydrogenase 1)
- hel-1 (Spliceosome RNA helicase DDX39B homolog)
- hxk-1 (Phosphotransferase)
- inx-14 (Innexin-14)
- lag-1 (Suppressor of hairless protein homolog)
- let-49 (Mediator of RNA polymerase II transcription subunit 7)
- let-70 (Ubiquitin-conjugating enzyme E2 2)
- lin-54 (CRC domain-containing protein;Protein lin-54)
- marc-3 (E3 ubiquitin-protein ligase marc-3)
- mdt-20 (Mediator of RNA polymerase II transcription subunit 20)
- meg-1 (Protein meg-1)
- meg-2 (Protein meg-2)
- meg-3 (uncharacterized protein)
- mei-1 (Meiotic spindle formation protein mei-1)
- mek-1 (Dual specificity mitogen-activated protein kinase kinase mek-1)
- mel-26 (Protein maternal effect lethal 26;Protein roadkill)
- memb-1 (Golgi SNAP receptor complex member 2 homolog memb-1)
- mex-5 (Zinc finger protein mex-5)
- mex-6 (Zinc finger protein mex-6)
- mif-3 (MIF-like protein mif-3)
- mig-32 (Polycomb group RING finger protein 3 homolog mig-32)
- mig-5 (Segment polarity protein dishevelled homolog mig-5)
- mis-12 (uncharacterized protein)
- mom-2 (Protein mom-2)
- mrg-1 (Mortality factor related protein 1)
- mxl-1 (Max-like protein 1)
- nfyc-1 (Nuclear transcription factor Y subunit nfyc-1)
- npp-18 (Nucleoporin SEH1)
- nyn-2 (Zc3h12a-like Ribonuclease NYN domain-containing protein)
- oma-1 (CCCH-type zinc finger protein oma-1)
- oma-2 (CCCH-type zinc finger protein oma-2)
- pal-1 (Homeobox protein pal-1)
- pap-1 (Poly(A) polymerase)
- pbs-2 (Proteasome subunit beta)
- pbs-7 (Proteasome subunit beta)
- pcn-1 (Proliferating cell nuclear antigen)
- pen-2 (Gamma-secretase subunit pen-2)
- pgm-3 (Phosphoacetylglucosamine mutase)
- pie-1 (Pharynx and intestine in excess protein 1)
- pig-1 (Maternal embryonic leucine zipper kinase)
- pigv-1 (GPI mannosyltransferase pigv-1)
- pir-1 (RNA/RNP complex-1-interacting phosphatase homolog)
- plin-1 (Perilipin-1 homolog)
- plk-1 (Serine/threonine-protein kinase plk-1)
- pold-2 (putative DNA polymerase delta small subunit)
- pos-1 (RNA-binding protein pos-1)
- pqn-51 (Prion-like-(Q/N-rich)-domain-bearing protein)
- prel-1 (PRELI/MSF1 domain-containing protein)
- prx-14 (Peroxisomal membrane protein PEX14)
- psf-1 (putative DNA replication complex GINS protein PSF1)
- puf-6 (Pumilio domain-containing protein 6)
- pzf-1 (Paired zinc finger protein 1)
- rad-51 (DNA repair protein RAD51 homolog)
- raga-1 (GTP-binding protein)
- ran-1 (GTP-binding nuclear protein ran-1)
- rbbp-5 (Retinoblastoma-binding protein homolog 5)
- rfc-3 (Replication factor C subunit 3)
- rnp-1 (RNA-binding protein rnp-1)
- rpn-6.1 (putative 26S proteasome regulatory subunit rpn-6.1)
- rpn-7 (26S proteasome non-ATPase regulatory subunit 6)
- rpt-1 (26S proteasome regulatory subunit 7)
- rsp-4 (putative splicing factor, arginine/serine-rich 4)
- rsp-6 (putative splicing factor, arginine/serine-rich 6)
- sam-4 (BLOC-1-related complex subunit 5)
- sao-1 (GYF domain-containing protein;Suppressor of aph-1)
- spn-4 (RRM domain-containing protein)
- sqv-3 (Xylosylprotein 4-beta-galactosyltransferase)
- sqv-7 (UDP-sugar transporter sqv-7)
- srdf-3 (Polyprenal reductase)
- ssup-72 (RNA polymerase II subunit A C-terminal domain phosphatase ssup-72)
- sup-17 (Disintegrin and metalloproteinase domain-containing protein 10 homolog)
- swd-2.2 (WD_REPEATS_REGION domain-containing protein)
- sws-1 (SWIM-type domain-containing protein)
- szy-4 (Suppressor of ZYg-1)
- T03F1.12 (Protein SYS1 homolog)
- taf-10 (Transcription initiation factor TFIID subunit 10)
- tbp-1 (TATA-box-binding protein)
- thk-1 (Thymidine kinase)
- tsp-12 (Tetraspanin-12)
- ubc-18 (Ubiquitin-conjugating enzyme E2 ubc-18)
- ubc-9 (SUMO-conjugating enzyme UBC9)
- unc-59 (Septin)
- unc-61 (Septin;Septin-type G domain-containing protein)
- usip-1 (U6 snRNA-specific terminal uridylyltransferase)
- usp-46 (Ubiquitin carboxyl-terminal hydrolase 46)
- Y57G11C.33 (Ras modification protein ERF4)
- zif-1 (Zinc finger-interacting factor 1)
- zipt-11 (Zinc transporter ZIP11)
- zipt-2.4 (Zinc transporter ZIP3)
- ztf-8 (C2H2-type domain-containing protein)
- zyg-11 (Early embryogenesis protein zyg-11)
